microRNA set: GO0043186 p granule
Species: Homo sapiens
Database: miEAA, miRWalk GO mature

microRNAs (10):
hsa-let-7a-5p hsa-miR-124-3p hsa-let-7e-5p hsa-miR-155-5p hsa-miR-3909 hsa-miR-10a-5p hsa-miR-335-5p hsa-miR-125b-5p hsa-miR-26b-5p hsa-let-7b-5p
